# FRAT2

Organism: Homo sapiens
Source: miEAA, NPInter mature

microRNAs (57):
hsa-miR-1207-3p, hsa-miR-1226-3p, hsa-miR-1233-3p, hsa-miR-125a-3p, hsa-miR-125b-1-3p, hsa-miR-125b-5p, hsa-miR-1297, hsa-miR-1299, hsa-miR-1305, hsa-miR-130a-3p, hsa-miR-145-3p, hsa-miR-187-3p, hsa-miR-223-3p, hsa-miR-23a-3p, hsa-miR-23b-3p, hsa-miR-23c, hsa-miR-26a-2-3p, hsa-miR-26b-3p, hsa-miR-299-3p, hsa-miR-29a-3p, hsa-miR-29b-2-5p, hsa-miR-29c-3p, hsa-miR-302a-3p, hsa-miR-30c-1-3p, hsa-miR-30c-2-3p,
hsa-miR-3120-3p, hsa-miR-3154, hsa-miR-3158-3p, hsa-miR-3192-5p, hsa-miR-326, hsa-miR-330-3p, hsa-miR-340-3p, hsa-miR-4268, hsa-miR-4290, hsa-miR-4314, hsa-miR-4319, hsa-miR-4465, hsa-miR-485-3p, hsa-miR-498-5p, hsa-miR-503-5p, hsa-miR-507, hsa-miR-518a-3p, hsa-miR-518b, hsa-miR-518c-3p, hsa-miR-518d-3p, hsa-miR-518f-3p, hsa-miR-548l, hsa-miR-557, hsa-miR-561-3p, hsa-miR-564,
hsa-miR-589-3p, hsa-miR-608, hsa-miR-615-3p, hsa-miR-629-3p, hsa-miR-675-3p, hsa-miR-762, hsa-miR-942-5p
